DGIdb Drug Targets 2026
Organism: Homo sapiens
Source: Harmonizome
Sets of proteins targeted by drugs by data aggregation

RECOMBINANT PROTHYMOSIN ALPHA: IFNA1, ADA, NFE2L2
NB-ACTIVATOR-67: KCNK10
KW-2449: FLT3, ABL1, AURKA, AURKB, FGFR1
N-ETHYLMALEIMIDE: SENP2, ANXA2, THPO, GMNN, EHMT2
  A member of the class of maleimides that is the N-ethyl derivative of maleimide. (Chemical Entities of Biological Interest Ontology, CHEBI_44485)
PYRONARIDINE: ATP2A1
BTB07018: ANPEP
CHLOROPHACINONE: NFE2L2, AR
  A diarylmethane that has formula C23H15ClO3. (Chemical Entities of Biological Interest Ontology, CHEBI_81796)
DIMERCAPROL: G6PD, TDP1, ALDH1A1, GMNN, EHMT2
PTD10: CRBN, BTK
PIPERIDOLATE: CYP2D6, CYP3A4
FOMEPIZOLE: ADH1B, ADH1C, ADH1A, EHMT2
  A member of the class of pyrazoles that is 1H-pyrazole substituted by a methyl group at position 4. (Chemical Entities of Biological Interest Ontology, CHEBI_5141)
DOBUTAMINE HYDROCHLORIDE: SLC5A7, ADRB1, ADRB2, KCNH2
AMIBEGRON: ADRB3
CYPPA: KCNN3, KCNN2
EPROSARTAN MESYLATE: AGTR1
AZELNIDIPINE: CACNA1F, CACNA1D, CACNA1S, CACNA1C, GMNN, AR
HYDROCORTISONE PROBUTATE: NR3C1, AR
ISOPROPYL UNOPROSTONE: AR
LEVOBUNOLOL: ADRB1, ADRB2, ADRB3
  A cyclic ketone that is 3,4-dihydronaphthalen-1-one substituted at position 5 by a 3-(tert-butylamino)-2-hydroxypropoxy group (the S-enantiomer). A non-selective beta-adrenergic antagonist used (as its hydrochloride salt) for treatment of glaucoma. (Chemical Entities of Biological Interest Ontology, CHEBI_6438)
ENSARTINIB: EML4, ALK, MET
CPI-203: BRD4
PRX-2904: KCNT1
D-3263: TRPM8
BETA-TOXICAROL: ATAD5, CYP3A4
RO 31-8220: EZR, DDIT3, CXCL8, ABCB1
  An imidothiocarbamic ester that has formula C25H23N5O2S. (Chemical Entities of Biological Interest Ontology, CHEBI_38912)
TECTOQUINONE: NFE2L2, AR
RGFP966: HDAC3
PACRITINIB CITRATE: IRAK1, ACVR1, JAK2, FLT3
AJ-292: ADGRL2
GESTRINONE: ESR1, AR
